Organism: Homo sapiens
Source: ChEA3 tissue library, skin
Content: genes co-expressed with the factor in samples of this tissue

Co-expressed genes (300):
MMP10, NFKBIA, SLC14A1, FOXI1, PWWP3B, JUN, HBEGF, CXCL8, HSPD1P21, TNFAIP3, BMP2, GARIN4, CH507-9B2.1, ASTL, OR2H5P, IL23A, DPPA2P4, AC026954.6, NOS2, TNFAIP2, PDSS1P2, ADRA2B, ATF3, MMP13, DUSP2,
NRARP, CCL11, RELB, IER2, ORM1, RP13-766D20.1, RNF19B, CD83, CSRNP1, SLC25A25, CCL20, NDUFB4P11, HAS1, AC002486.3, ELF3, JUNB, NFKB2, PLAU, IFNA22P, RASD1, ZC3H12A, EDN2, ACHE, EPOP, TRIB1,
IRAK2, EDN1, DUOXA2, KCNK1, DUOX2, NEURL3, CSTP2, WNT3A, RP3-393E18.3, UPK3A, PPP1R15A, NFKB1, SHH, CXCL1, STX11, ZNF853, PIM3, RP11-723O4.3, CXCL3, TTLL8, UBTFL6, BIRC3, ITPKC, EGR2, GRB7,
ARC, GJB4, NR4A1, FOXA1, AC087651.1, TMEM238L, SSTR5, IFNWP19, RP11-745A24.3, ADAMTS15, BAG1, FOSL1, BTG2, NFKBIE, HAS3, TLCD3A, POU2AF2, PHLDA2, DUSP8, TFF1, SDC4, ADAMTS8, EPHA2, ETS2, ORM2,
HCAR2, ALDH1A3, OR7E22P, MALL, KDM6B, PIM1, YRDC, CYMP, WNT1, MMP7, EHD1, RP11-483E23.4, IER3, KRT7, FOSB, USP17L1, HMX3, TNC, TRAF1, ARL14, CLDN4, TRBV3-2, RP1-4G17.5, CHRM4, OFD1P1Y,
MAFK, TSPAN3, MYC, DUSP5, MET, KIAA0040, DRAP1, LONRF3, KLK3, CCL26, TICAM1, TRAF4, CCDC85B, OLFM4, CD59, KCTD11, KISS1R, RASSF10, AMN, F2RL1, TRIM31, ITGA2, C17orf58, KLF10, MPZL2,
TNFRSF10A, TACSTD2, RHOV, RP11-226F19.1, RHOB, CXCL2, DNAJB1, KRT87P, SYNGR2, SPATA2L, ZMYND15, ZFP36, KCNJ12, PGLYRP2, CCL2, CD40, ABTB2, THOC6, MAFA, ZNF861P, RRP12, DDX21, GADD45B, RP3-461F17.1, USH1G,
PPAN, RP11-349G13.2, IL36R, PNP, OVOL1, NOL6, NOTCH4, NEDD9, BMAL2, NR4A2, CD8B2, C1QTNF1, HCAR3, SRF, TNFRSF21, TMEM88, PTPRH, FOXD4L4, CYP24A1, CCNB1IP1P2, MAP3K8, FZD10, CRIPTOP7, ICAM4, MYO1B,
KCNN4, CHMP4B, ANO1, DHX37, OTOP2, SLC44A4, TUBB4B, PMAIP1, ADRB2, GXYLT1P3, PPRC1, INPP1, FOXD4, RELA, HCG4P3, ZNF653, TSC22D1, TNFAIP6, JUND, HNRNPAB, PPP4R4, MOB3C, FOXD4L6, TOMM40, ADORA2BP1,
EFNA1, EIF4A3, ITPRIP, TRIM47, MISP, CEBPE, DBX2, SNX33P1, MAPKAPK2, TEX14, PITPNM1, ZMYND19, AL590763.5, CXCL16, SLC25A22, GPRC5C, CCDC86, ATAD3A, SOD1P1, FAM187B2P, PRKAR1B, TGM4, TJP3, IRF1, RP11-95M15.2,
CLCF1, PCDH20, JOSD1, MEPCE, LYPD3, TNIP2, GADD45G, CLUH, PEX5, GNA15, MYH14, NECTIN2, AC138647.1, IFNA12P, CLDN7, PDLIM4, LAYN, GJB3, PLEKHF1, NOLC1, TIGD3, BTG3, KLF16, SRMS, MTA2,
TRBV6-8, THEM5, PTGS2, RIPK4, GNAT1, SOWAHB, TRBV6-9, NPPC, PAOX, TNIP1, COX6CP7, RP11-169D4.3, EZR, B4GALNT3, PFKP, CRB3, ZBTB42, SRC, CH507-9B2.5, TMPRSS4, RP1-13D10.3, EIF3B, HSPA1B, PANX1, SOCS1

Transcription factor: EGR4 (early growth response 4)
